# EPI-1615-1 (CHUK)

Organism: Homo sapiens
Source: Harmonizome dataset NURSA Protein Complexes
Set type: protein complex
Association: protein-protein complex associations by identification of protein in complex recovered using IP-MS
Measurement: protein complex by immuno-precipitation followed by mass spectrometry

Genes (59):
- ACTG1 (actin gamma 1)
- ACTG2 (actin gamma 2, smooth muscle)
- ATP5F1A (ATP synthase F1 subunit alpha)
- ATP5F1B (ATP synthase F1 subunit beta)
- CAPRIN2 (caprin family member 2)
- CCT8 (chaperonin containing TCP1 subunit 8)
- CDC37 (cell division cycle 37, HSP90 cochaperone)
- CHUK (component of inhibitor of nuclear factor kappa B kinase complex)
- CRBN (cereblon)
- DCD (dermcidin)
- DDB1 (damage specific DNA binding protein 1)
- DSG1 (desmoglein 1)
- DSP (desmoplakin)
- EEF1G (eukaryotic translation elongation factor 1 gamma)
- EPRS1 (glutamyl-prolyl-tRNA synthetase 1)
- FLNA (filamin A)
- GTF2I (general transcription factor IIi)
- H2AC7 (H2A clustered histone 7)
- H2BC10 (H2B clustered histone 10)
- H4C1 (H4 clustered histone 1)
- HDAC1 (histone deacetylase 1)
- HK1 (hexokinase 1)
- HNRNPK (heterogeneous nuclear ribonucleoprotein K)
- HNRNPU (heterogeneous nuclear ribonucleoprotein U)
- HSP90AA1 (heat shock protein 90 alpha family class A member 1)
- HSP90AB1 (heat shock protein 90 alpha family class B member 1)
- HSPA1B (heat shock protein family A (Hsp70) member 1B)
- HSPA2 (heat shock protein family A (Hsp70) member 2)
- HSPA5 (heat shock protein family A (Hsp70) member 5)
- HSPA6 (heat shock protein family A (Hsp70) member 6)
- HSPA8 (heat shock protein family A (Hsp70) member 8)
- HSPB1 (heat shock protein family B (small) member 1)
- IKBKB (inhibitor of nuclear factor kappa B kinase subunit beta)
- IKBKG (inhibitor of nuclear factor kappa B kinase regulatory subunit gamma)
- LMNA (lamin A/C)
- LYZ (lysozyme)
- MAD1L1 (mitotic arrest deficient 1 like 1)
- MATR3 (matrin 3)
- MYH9 (myosin heavy chain 9)
- MYL12A (myosin light chain 12A)
- MYL6 (myosin light chain 6)
- NUMA1 (nuclear mitotic apparatus protein 1)
- OCRL (OCRL inositol polyphosphate-5-phosphatase)
- PARP1 (poly(ADP-ribose) polymerase 1)
- PHB1 (prohibitin 1)
- PRDX1 (peroxiredoxin 1)
- RAB33B (RAB33B, member RAS oncogene family)
- RUVBL1 (RuvB like AAA ATPase 1)
- RUVBL2 (RuvB like AAA ATPase 2)
- SMARCE1 (SWI/SNF related BAF chromatin remodeling complex subunit E1)
- TARDBP (TAR DNA binding protein)
- TUBA1C (tubulin alpha 1c)
- TUBA3E (tubulin alpha 3e)
- TUBB (tubulin beta class I)
- TUBB2A (tubulin beta 2A class IIa)
- TUBB4B (tubulin beta 4B class IVb)
- TUBB6 (tubulin beta 6 class V)
- UBQLN4 (ubiquilin 4)
- VIM (vimentin)
